Organism: Candida tropicalis MYA-3404
Source: Gene Ontology annotations
Aspect: biological process
Evidence codes: IEA electronic annotation

Genes annotated directly (1):
- YAF9 (Yaf9p): acts upstream of or within, IEA

Further genes annotated to more specific terms (48):
GZF3, STP2, TPS1, HSP70, TPS2, PHO81, SIT4, HMS1, TRR1, BMH1, HSP104, SMT3, CWT1, HSP90, HOG1, CBK1, SNF5, HGT4, MNN9, OCH1, ESS1, UBI4, CYR1, HSP60, HAP5,
MKC1, KEX2, BCY1, MYO2, CTRG_05667, PCL1, GPR1, SRV2, HSP21, MDS3, CTA8, ZCF13, RAS1, GSH2, CTRG_04858, GPA2, CTRG_01442, SSK1, CNB1, CPH2, CSH3, RFX2, MSB2

GO term: response to heat
Any process that results in a change in state or activity of a cell or an organism (in terms of movement, secretion, enzyme production, gene expression, etc.) as a result of a heat stimulus, a temperature stimulus above the optimal temperature for that organism.
Identifier: GO:0009408
Parent terms: is a response to stress; is a response to temperature stimulus
Child terms with annotated genes: heat acclimation (3); cellular response to heat (46); filamentous growth of a population of unicellular organisms in response to heat (18)
